CWC15
Homo sapiens, miEAA, NPInter mature

microRNAs (24):
- hsa-miR-1249-3p
- hsa-miR-1251-5p
- hsa-miR-142-3p
- hsa-miR-149-3p
- hsa-miR-185-3p
- hsa-miR-186-3p
- hsa-miR-199a-5p
- hsa-miR-204-3p
- hsa-miR-211-3p
- hsa-miR-221-3p
- hsa-miR-224-5p
- hsa-miR-296-3p
- hsa-miR-3064-3p
- hsa-miR-340-5p
- hsa-miR-376c-3p
- hsa-miR-409-5p
- hsa-miR-4306
- hsa-miR-452-3p
- hsa-miR-4644
- hsa-miR-4676-3p
- hsa-miR-5590-3p
- hsa-miR-6504-3p
- hsa-miR-874-3p
- hsa-miR-892c-3p
